positive regulation of mitotic metaphase/anaphase transition
Candida albicans SC5314, Gene Ontology annotations

Any process that activates or increases the frequency, rate or extent of the cell cycle process in which a cell progresses from metaphase to anaphase during mitosis, triggered by the activation of the anaphase promoting complex by Cdc20/Sleepy homolog which results in the degradation of Securin.

Identifier: GO:0045842
Synonyms: up regulation of mitotic metaphase/anaphase transition; up-regulation of mitotic metaphase/anaphase transition; upregulation of mitotic metaphase/anaphase transition
Parent terms: is a regulation of mitotic metaphase/anaphase transition; is a positive regulation of mitotic nuclear division; is a positive regulation of mitotic sister chromatid separation; is a positive regulation of mitotic cell cycle phase transition; is a positive regulation of metaphase/anaphase transition of cell cycle
Regulates: positively regulates metaphase/anaphase transition of mitotic cell cycle
Child terms with annotated genes: negative regulation of mitotic spindle assembly checkpoint signaling (3)
Aspect: biological process
Evidence codes: IBA biological aspect of ancestor; IEA electronic annotation

Genes annotated directly: acts upstream of or within, IEA (4):
- CDC28 (cyclin-dependent serine/threonine-protein kinase)
- CDC5 (polo kinase)
- SDS22 (type 1 protein phosphatase-activating protein)
- UBC4 (E2 ubiquitin-conjugating protein)

Genes annotated directly: involved in, IBA (4):
CAALFM_C405340WA, CAALFM_CR10610CA, CDC23, CAALFM_C405220CA

Further genes annotated to more specific terms (3):
RTS1 GLC7 CAALFM_C600260WA
